Gene set: eating disorder
Species: Homo sapiens
Database: Harmonizome dataset DISEASES Text-mining Gene-Disease Association Evidence Scores
Description: A specific developmental disorder that is characterized by abnormal eating habits that may involve either insufficient or excessive food intake to the detriment of an individual's physical and emotional health. (Human Disease Ontology, DOID_8670)
Set type: disease
Association: gene-disease associations from automated text-mining of biomedical literature
Measurement: association by text-mining

Genes (117):
- LEP (leptin)
- GHRL (ghrelin and obestatin prepropeptide)
- NPPB (natriuretic peptide B)
- FAM124B (family with sequence similarity 124 member B)
- MIDN (midnolin)
- UBR5 (ubiquitin protein ligase E3 component n-recognin 5)
- PYY (peptide YY)
- INS (insulin)
- SLC6A4 (solute carrier family 6 member 4)
- SPATA17 (spermatogenesis associated 17)
- RPP21 (ribonuclease P subunit p21)
- LXN (latexin)
- CYP4V2 (cytochrome P450 family 4 subfamily V member 2)
- NPY (neuropeptide Y)
- WASF3 (WASP family member 3)
- AASS (aminoadipate-semialdehyde synthase)
- SPX (spexin hormone)
- FHL1 (four and a half LIM domains 1)
- SPATA13 (spermatogenesis associated 13)
- HCRT (hypocretin neuropeptide precursor)
- RAN (RAN, member RAS oncogene family)
- PODN (podocan)
- MC4R (melanocortin 4 receptor)
- AGFG2 (ArfGAP with FG repeats 2)
- CRH (corticotropin releasing hormone)
- USHBP1 (USH1 protein network component harmonin binding protein 1)
- KCTD15 (potassium channel tetramerization domain containing 15)
- BDNF (brain derived neurotrophic factor)
- NPS (neuropeptide S)
- CLPS (colipase)
- HTR2C (5-hydroxytryptamine receptor 2C)
- CRHR2 (corticotropin releasing hormone receptor 2)
- COMT (catechol-O-methyltransferase)
- OPRD1 (opioid receptor delta 1)
- MCC (MCC regulator of Wnt signaling pathway)
- RND1 (Rho family GTPase 1)
- LVRN (laeverin)
- DRD2 (dopamine receptor D2)
- CCK (cholecystokinin)
- NPY2R (neuropeptide Y receptor Y2)
- FTO (FTO alpha-ketoglutarate dependent dioxygenase)
- DRD4 (dopamine receptor D4)
- NAA50 (N-alpha-acetyltransferase 50, NatE catalytic subunit)
- AGRP (agouti related neuropeptide)
- MYLIP (myosin regulatory light chain interacting protein)
- AKR7A3 (aldo-keto reductase family 7 member A3)
- SLC6A3 (solute carrier family 6 member 3)
- IGF1 (insulin like growth factor 1)
- POMC (proopiomelanocortin)
- SPR (sepiapterin reductase)
- SPAG7 (sperm associated antigen 7)
- HNRNPU (heterogeneous nuclear ribonucleoprotein U)
- PERP (p53 apoptosis effector related to PMP22)
- ANGPTL7 (angiopoietin like 7)
- INSIG2 (insulin induced gene 2)
- LEPR (leptin receptor)
- HTR1B (5-hydroxytryptamine receptor 1B)
- RPGRIP1L (RPGRIP1 like)
- MRPL58 (mitochondrial ribosomal protein L58)
- IRF6 (interferon regulatory factor 6)
- NALF2 (NALCN channel auxiliary factor 2)
- RD3 (RD3 regulator of GUCY2D)
- NTRK3 (neurotrophic receptor tyrosine kinase 3)
- OXT (oxytocin/neurophysin I prepropeptide)
- ALDH2 (aldehyde dehydrogenase 2 family member)
- PPY (pancreatic polypeptide)
- PEG10 (paternally expressed 10)
- ESRRA (estrogen related receptor alpha)
- POSTN (periostin)
- NTRK2 (neurotrophic receptor tyrosine kinase 2)
- OPRK1 (opioid receptor kappa 1)
- CLNK (cytokine dependent hematopoietic cell linker)
- GHRH (growth hormone releasing hormone)
- GPT (glutamic--pyruvic transaminase)
- TAF8 (TATA-box binding protein associated factor 8)
- CUL3 (cullin 3)
- PPP3CA (protein phosphatase 3 catalytic subunit alpha)
- ITGA2 (integrin subunit alpha 2)
- DGCR8 (DGCR8 microprocessor complex subunit)
- CLOCK (clock circadian regulator)
- HTR1A (5-hydroxytryptamine receptor 1A)
- HOXD13 (homeobox D13)
- ATN1 (atrophin 1)
- SORL1 (sortilin related receptor 1)
- HTR3A (5-hydroxytryptamine receptor 3A)
- TAS1R3 (taste 1 receptor member 3)
- NOVA2 (NOVA alternative splicing regulator 2)
- ACAN (aggrecan)
- NR3C1 (nuclear receptor subfamily 3 group C member 1)
- PREP (prolyl endopeptidase)
- PLIN1 (perilipin 1)
- POLI (DNA polymerase iota)
- SLITRK1 (SLIT and NTRK like family member 1)
- KNTC1 (kinetochore associated 1)
- MGAM (maltase-glucoamylase)
- CNTN5 (contactin 5)
- FICD (FIC domain protein adenylyltransferase)
- GSK3B (glycogen synthase kinase 3 beta)
- TF (transferrin)
- ATP12A (ATPase H+/K+ transporting non-gastric alpha2 subunit)
- ATP4A (ATPase H+/K+ transporting subunit alpha)
- CALCR (calcitonin receptor)
- TTR (transthyretin)
- UBE2K (ubiquitin conjugating enzyme E2 K)
- GHSR (growth hormone secretagogue receptor)
- NPPC (natriuretic peptide C)
- APRT (adenine phosphoribosyltransferase)
- TAC1 (tachykinin precursor 1)
- TRH (thyrotropin releasing hormone)
- ADH1B (alcohol dehydrogenase 1B (class I), beta polypeptide)
- PARK7 (Parkinsonism associated deglycase)
- PENK (proenkephalin)
- AXIN1 (axin 1)
- ADO (2-aminoethanethiol dioxygenase)
- BGLAP (bone gamma-carboxyglutamate protein)
- PRL (prolactin)
- GCG (glucagon)
